Organism: Homo sapiens
Source: ChEA3 tissue library, fibroblast
Content: genes co-expressed with the factor in samples of this tissue

Co-expressed genes (300):
SUZ12P1, HOOK2, ZNF891, SLC29A4, MS4A2, TRIM72, CNR2, HIF3A, TIPE1, XKR4, PGBD4, GPLD1, CCDC180, NIFKP4, CD3G, ZSWIM1, SFI1, RSRC1, PPIL6, ZNF527, CACNA1D, LLNLF-187D8.1, ZNF320, RHD, ZNF66,
ZNF333, DPP6, RPL32P3, AC091493.1, SLC26A4, SIX3, ALG14, CDKL1, C16orf54, CFAP157, U2AF1L4, GPR35, SLC25A48, MTHFD2P1, MPZL3, PCDHB1, MARVELD3, SCUBE1, USF1, ZNF268, MYH7B, DAW1, RP11-451G4.2, HMGN1P14, RP11-111M22.2,
ZNF652, CELF5, KCNMB1, STK31, H2BC26, ZNF397, LMO3, SULT1A1, PIGX, TRIM41, ZNF578, LRRC37A, ZBTB25, CELF4, C5AR2, RPS3AP46, ZNF506, SERAC1, GPALPP1, GDPGP1, CCR4, ZNG1E, FAM76A, ANKS4B, EMX2,
GPATCH2, ZNF414, ANKRD13D, PDE11A, RPS6KA5, EMP2, RREB1, KCNJ15, STRIP2, CCNC, ICA1L, GCM1, MIA2, METTL16, DNASE1, PTAFR, MOGAT3, MS4A10, DCLRE1C, CD226, SRGAP2B, MDGA2, ADNP, ELAPOR1, ZNF70,
EFR3B, NKAP, SHOX, RP1-34L19.1, MIGA1, PCDH17, FBXO48, SPATA17, KCNJ3, CACNA1A, SRSF4, EFCAB11, FFAR2, NEK5, ZDHHC15, RP11-503N18.5, LRRC4C, RBM20, AMER3, RP11-628J14.1, RP11-44M6.3, NPFFR1, ZNF483, LTB4R, RBFOX3,
PIAS2, RAB12, CEP152, PTGIR, ELAVL3, POU2F3, DAAM1, RIPOR2, PCDHGB6, RNFT2, ZNF546, GPR157, CNKSR2, TTC39C, TIMM50, BPNT1, TNIP3, TOX4, SH2D3A, HNRNPA1P54, SPATA4, SLITRK5, BCDIN3D, MON1B, DLX6,
EYA1, PLEKHD1, ACSL6, LGI1, OPRK1, UBTFL9, HAUS5, BTN3A2, INTS6, PCDH9, ZNF284, ITGAX, ZBTB20, HLA-DQA1, RAB2B, FMR1, NUGGC, PPM1N, LANCL3, RP5-994D16.11, LIPH, CA5A, MEIOC, HTATSF1P1, CDC42SE2,
MMACHC, CHST6, AC083899.1, BTBD7P1, ACSF3, PEAK3, RAD52, DR1, KXD1, C9orf78, ASRGL1, ZNF26, IL5RA, FBXL17, RSKR, SP110, PER2, RRN3P3, HINT3, SCIMP, CIITA, ZYG11A, CRX, INO80C, PXMP4,
FAR2P1, RP11-350G24.2, CRPPA, DAND5, GRM3, ERBB3, SLC16A10, SLC15A1, LYPD4, CCNB3P1, BROX, SPN, DCUN1D3, STXBP4, KLHL30, MSX1, ZBTB8A, TRIML2, IGSF6, FER1L5, ARID3A, ACBD7, SLITRK4, KLHL33, ZBTB8B,
ZNF688, KIN, ZNF570, OR7D2, AFMID, ZNF280B, ABHD18, HSP90AB7P, ZNF383, KIAA1210, FOXP2, UBTFL11, RBM23, CCNDBP1, MGAT4C, DOK2, RP11-93O17.2, ZNF285, TMEM68, MRPS23, AC074141.3, ABCD4, FGF8, SIGLEC10, MAP3K15,
RP11-10O17.1, RBM22P2, KLRD1, IPO5P1, EMC3-AS1, METTL2A, RHOXF2B, RAD51C, KB-1980E6.2, SLC25A16, SCYL3, GFOD1, GPR85, GNPTAB, ZC2HC1C, CNDP1, TNFRSF25, HRK, STAG2, TAF8, NOCT, TNFRSF13C, TRIM38, STARD9, ATP6V0A2,
ZNF99, FANCD2, CACNA1E, ANKS1B, C4orf36, TCF23, HACE1, IZUMO2, TNFSF13B, ERCC4, MIR1915HG, TIAL1, RPS6KA6, GPR82, TMEM41A, RP11-307A17.2, SLC36A2, IZUMO1, RP11-473P24.2, RP11-113I24.1, SLC3A1, FGF12, AC002429.5, PPIE, PTGR2

Transcription factor: ZNF200 (zinc finger protein 200)
